Transcription factor: AKNA (AT-hook transcription factor)
Species: Homo sapiens
Database: ChEA3 tissue library, pancreas
Content: genes co-expressed with the factor in samples of this tissue

Co-expressed genes (300):
MYO1G, WAS, LSP1, ARHGAP9, PTPN6, NCKAP1L, MYO1F, CD3E, PTPRC, IL16, PSTPIP1, SASH3, SLA, DOCK8, PTPRCAP, FGR, CD37, RCSD1, DOCK2, ARHGAP25, PIK3R5, GVINP1, IL2RB, TRAF3IP3, JAML,
GIMAP5, BCL11B, SP140, ABI3, CORO1A, CD53, HCLS1, IKZF3, STK10, CD2, HLA-DPB1, TRBC1, SH2D3C, TRAC, TAGAP, INPP5D, FGD3, SLAMF6, IKZF1, MOB3A, SNX20, WDFY4, IRF8, FAM78A, LCP2,
APOL3, GIMAP1, RASSF2, NLRC3, APBB1IP, CTB-133G6.1, CD52, GIMAP4, STK17B, GIMAP7, RASAL3, SPI1, GIMAP6, RIPOR2, CD48, NCF4, NKG7, GNLY, EVI2B, PPP1R16B, CYTIP, ITGAL, ZNF831, CYTH4, TBX21,
UBASH3A, AC009950.1, NCF1, NHSL2, ARHGEF6, PARVG, DOK3, PIK3CD, LCK, ARHGAP30, TYROBP, ICAM3, FCGR3A, AIF1, LCP1, AL078584.1, MATK, PTPN7, GIMAP2, SKAP1, GZMH, KLF2, CX3CR1, HCK, C1orf115,
PTPN22, MNDA, NCF1B, JAK3, FCRL6, TRAT1, PIK3CG, GPSM3, IRF4, GZMB, GBP5, ERG, TIPE2, CD247, CCL14, GAPT, CD79B, C19orf38, FNBP1, ZEB2, PRF1, SYK, C11orf21, GZMA, TASL,
NCF2, ARHGAP15, FGFBP2, DTHD1, CCDC69, LY86, FYB1, RFTN1, P2RY8, IL7R, MAP4K1, PLEK, SIGLEC9, LST1, DEF6, TFEC, PYHIN1, TMEM71, POU2F2, GYPC, C1orf162, CALHM6, THEMIS, GIMAP8, CLEC10A,
MEFV, STAP1, RASGRP4, SLAMF1, CSK, CEACAM3, TRAK2, HVCN1, NHERF2, MEOX2, TNFSF8, CYBB, S100A8, HBA2, CASP1, ARRB2, MBNL3, HSPA12B, RP11-1094M14.8, TRGC2, SH2D1A, GPR65, THEMIS2, H4C13, NFATC2,
HBA1, LILRA4, S100A9, ZNF366, IRAG2, RP11-686D22.10, PREX2, MPEG1, H2AC16, PRAM1, PHOSPHO1, TCL1A, NFATC3, ZEB1, FGD2, ARL11, CST7, FPR1, SHE, RASGRP2, RAC2, FCN1, KLRB1, CARD8, AC013264.1,
EPB41, LRRC25, MEF2C, PLEKHO2, DNASE1L3, LYL1, LILRA1, GMFG, GPR174, EVI2A, RASSF3, GIT2, IPCEF1, PRKCH, CYTH1, FAM107A, ARHGDIB, FLI1, DOK2, VAV1, GNGT2, KCNAB2, CEACAM21, CR1, GYPA,
TRANK1, CD244, FABP4, TPO, ITGAM, CD5L, DISC1, PRKCB, FCGR3B, CD300A, ZNF75A, CNTRL, NCR3, BCL2, CSF2RB, GAB3, IGLL5, BTK, FPR2, HBB, STK4, S100A12, AC005086.3, H1-3, FLACC1,
IGKV1-39, IGHV4-34, H3C11, LRRK2, MSX2P1, DPEP2, GYPB, AQP9, PAX5, SPTA1, FCMR, RP11-75L1.2, FMNL1, CYRIA, TNF, CFP, RUBCNL, H2AC8, BCL6B, CLEC7A, AIM2, TBC1D10C, CD34, SIGLEC17P, SEPTIN6,
PALMD, LILRB2, GMIP, NIN, CELF2, H2BC14, ARAP2, CA1, TAOK3, HLA-DPA1, TXK, STX11, BLK, CLECL1, SMAP2, BIN2, CD180, WIPF1, XXBAC-BCX360G3.2, XXBAC-BPG554J19.2, NCR1, TNMD, BTLA, CXCR2, IFI16
